Organism: Mus musculus
Source: miEAA, GO Annotations indirect mature

microRNAs (2):
- mmu-miR-17-5p
- mmu-miR-301b-3p

microRNA set: voltage-gated calcium channel activity involved in bundle of His cell action potential (GO:0086057)
